Organism: Homo sapiens
Source: Harmonizome dataset GeneRIF Biological Term Annotations
Set type: biological term
Association: gene-biological term associations from literature-supported statements describing functions of genes
Measurement: association by literature curation

Genes (11):
- ABCC4 (ATP binding cassette subfamily C member 4 (PEL blood group))
- ABCC5 (ATP binding cassette subfamily C member 5)
- APP (amyloid beta precursor protein)
- CLDN8 (claudin 8)
- COL5A1 (collagen type V alpha 1 chain)
- COL5A2 (collagen type V alpha 2 chain)
- IFNL3 (interferon lambda 3)
- KCNN4 (potassium calcium-activated channel subfamily N member 4)
- MT-TV (mitochondrially encoded tRNA valine)
- TRPM8 (transient receptor potential cation channel subfamily M member 8)
- ZEB1 (zinc finger E-box binding homeobox 1)

Set: steep
